microRNA: hsa-miR-2115-5p
Species: Homo sapiens
Database: DIANA-TarBase v9

Targets supported by HITS-CLIP (996):
GALNT3, TENM2, TRIO, HAUS4, GRAMD2B, APPBP2, NRP1, PTPRG, TRIM28, UBP1, BMS1, ABHD16A, STXBP5L, HNRNPUL1, ENSG00000264058, ENSG00000285547, SEC61A1, USP47, PRPF40A, GPR75, RAB30, LRRC7, RABGGTA, AP2B1, NR2E1,
SSB, ZMYND8, MIA3, LAMB2, RYR2, ANKRD17, BCL2L13, BCL9, LRRC8D, TM2D1, PARVB, SPRY4, COPA, RXRB, NEFM, THOC5, TMX2-CTNND1, GPD2, ODF2, BOD1L1, C2CD5, KNDC1, SHOC2, LY75-CD302, MGA,
CHD9, PAM, GBA1, TRIM68, CTBP2, RAB11FIP4, EML5, ASB1, USP12, MTMR2, ZNF326, MKRN2, SENP1, CRTAP, CNTN1, STMN2, TANC2, MAPK6, CHD4, MTX3, HELZ, DZIP3, UNC80, GIGYF2, ZKSCAN8,
PHF20L1, RPL32, FEM1C, STK16, PLP1, ABHD2, AMOTL1, VDAC1, ARHGEF10, MACF1, SLC3A2, ATXN2, TNIP1, HERC1, CTNNA2, UFL1, GATAD2B, PCSK1, IQCJ-SCHIP1, MAGED1, AAAS, FASTKD1, CAMK2A, NAA35, RAB3C,
PCCB, DOCK5, PDE1C, SYNJ1, FOS, EXO5, PKP4, ALAS1, RAB33B, SYNRG, TENT4A, NEMF, NCOA6, KLHDC10, QSOX1, PRDM4, PHC2, ADGRD1, GCDH, ATRNL1, SENP3-EIF4A1, GTF3C6, MESD, SEC24C, ZFAND5,
BRD1, MRPL3, DIDO1, MAP3K1, MYO6, ATOX1, DNAJC21, PLS3, CNNM1, TMEM8B, UBE3C, KAT6B, MBTPS1, TPR, SAMTOR, GAD2, UNC13C, GPALPP1, RXFP1, RXRA, AAK1, INTS2, MEF2A, SMAD1, GOLGB1,
ERP44, SERINC5, USP34, KCNMA1, NUP133, KCNQ3, USP30, NCOR1, MMP15, APPL1, NSG2, RIC1, NBN, MINPP1, LY75, LARP4, CDV3, OSBPL8, FAM8A1, APLP1, RAPGEF6, CLCC1, SPECC1, DDX3X, MTA3,
RNF19A, KCTD1, ERBB4, PDZD8, GLRA3, ENSG00000285854, SYT13, MEIS3, KCNIP4, HNRNPDL, PRMT9, NRBF2, TNPO1, PI15, ACVR2A, PNN, GRIA1, PCDH18, PRRC2A, RFX7, ATP6V1A, EXTL2, DYNC1H1, KIF5B, KLHL7,
PTAR1, HERC4, ATF2, SNPH, SOS1, MLLT10, TXNDC11, PRKCE, USP19, ITGAV, APOD, ENSG00000285839, PRP4K, SMOC1, SBF2, PTPRC, PRKCZ, ZFP36L2, SF3B3, SPRY2, RAVER2, PITPNB, SIX5, PGM2, CTDSPL,
FKBP8, SGK1, NIPBL, ALAD, OBSL1, PURB, CPA2, TM7SF3, IKZF5, PAFAH1B1, TRIM38, GLS, CRTAC1, LAMA2, SPOCK2, FBXO38, DTNA, GABRA3, TLN2, WIPI1, GHITM, FAM217B, ABCC9, AP1G1, WNT2,
ANKS6, FAT1, FBXL18, SRRM2, TRAF2, EFR3B, OXSR1, ENTPD4, EFNA4-EFNA3, BIVM-ERCC5, ZNF687, PSMA1, FAM171A1, MAN2A1, ACLY, CEP63, ATP6V1B2, DNAJC12, KDM5D, KIAA1549L, ARHGEF17, SH3GLB1, VDAC2, NALCN, HSPA13,
ZDHHC9, DGLUCY, PPAN-P2RY11, TGOLN2, SELENOK, CPB1, KLF10, CYLD, PRRC2C, ROCK2, CTNNAL1, MON2, KLF9, TNFAIP1, KCNK17, CLCN3, DHX9, HNRNPD, LMTK2, ITCH, PRPF6, TXNL1, EFNA3, PHF24, HEATR5B,
MRFAP1L1, SMARCE1, SLC35F5, FRAS1, RPLP1, SET, PPP6R2, BCL7A, LMNA, FAM78B, HECW1, ALDH4A1, PPIG, TSC22D3, TCF12, ARGLU1, KLHL9, GRB2, LDHB, HIPK2, NMD3, PTPRF, BPTF, PIK3C3, CRIM1,
GRIN2A, UBR4, TASOR2, STK24, NENF, IBTK, MRPL28, HEATR5A, ABCC5, LRP1B, CEBPZ, MAP1B, MICAL2, PABPN1, DDX6, PTH1R, ERF, RABL3, DISP1, ARF1, RBFOX3, CNP, SRP72, CCDC88A, COPS7A,
ZDHHC17, MCPH1, DPYSL2, ZHX1, ANAPC16, RAB4A, RAB3IP, ATG2B, FAT3, UTRN, VWF, BIRC6, PAN3, PUF60, MSMO1, ENSG00000285708, SNRNP27, APTX, USP54, BAIAP3, PDE1A, IL1RAPL1, KIF1B, IGFBP4, UBAP2,
NOVA2, DHX40, EHD3, IPO9, ENSG00000258539, ARL14EP, ATN1, NSD1, LDHA, GLUD2, CLSTN3, CACNA1D, MEGF9, RIOX1, DHX16, UBAP2L, BBS10, OGT, SEMA3E, ATL2, ARPC1A, SIRT2, ORC4, DCP1A, GPX7,
ENPP2, SMARCAD1, SPTB, BRWD1, LYN, LEMD2, MEIS2, IGSF9B, CHST3, DDX49, RPL5, KIDINS220, TBC1D32, AGFG1, PTGS1, SAR1A, SRPK1, USP14, CPNE8, FBLN1, MAST1, MYCBP2, PCNP, P4HA2, IPO8,
ENSG00000256500, RBM15B, ZBTB10, EXOC5, YAP1, CSMD3, BICC1, ZBTB1, TIMELESS, RNF213, MRPL34, WDR25, CDC23, SORL1, ATM, VAMP2, FN1, CSNK1A1, NAV2, PLCXD3, PRKCA, SCN2A, ENSG00000251184, PXDN, KCMF1,
NELL1, HNRNPLL, LRP1, EIF2A, XPR1, TYRO3, RABEP1, TMED2, ZNF12, MAN1A2, GAD1, CHD1, TMCC2, GFM2, ACSL4, CDK5RAP2, MINDY3, BCAS3, IREB2, UNC79, CEP350, GNL3L, IDH2, DUSP14, FBXL17,
HMMR, MPDZ, ASH1L, GOT1, CEP112, PRKDC, SIPA1L1, SMCR8, DOCK9, USP20, SLC25A3, CAPZB, LIPA, COG5, DIP2C, NBEA, REC8, PNLIP, CX3CR1, PREX1, EEF1AKMT2, PIK3C2B, ENSG00000290315, SCML1, HOOK3,
CD44, NCOA2, STAM, MARCHF7, CHD3, PITPNM3, HNRNPH3, EIF4G1, GAN, SLC24A2, BNIP2, NEK9, ADAMTS9, TMF1, KPNB1, KCNK1, NTRK2, MAPKAPK5, POLA1, MRPL27, GRM7, CNTNAP4, RAB23, PGAP1, EIF1AY,
ARFGEF3, KPNA1, CYFIP1, CSGALNACT2, PPP3CB, ARL4C, TRAPPC9, EPHA6, SCAMP1, EHF, TRPC4AP, SCHIP1, AGAP2, POMGNT1, APC, UBQLN1, SPTBN1, RPS16, SMC2, ENSG00000285901, VPS13C, FBXW7, UBE2L3, ABCG1, KLHL11,
KIF5C, CDH7, RASGRF2, ANKHD1, SEH1L, GTF3C3, GFM1, PI4KA, RALGAPB, HSPBP1, CHD8, INTS14, FAM135A, CBLB, TSR1, VDAC3, OTULINL, SYNE1, DAG1, CUL4B, SENP5, CCDC47, HECTD4, PPP1R15B, EIF4ENIF1,
EIF4E, CEP95, CCND2, UBR3, CREBBP, C1orf21, MDN1, UHRF2, STXBP6, FBXL4, NAB1, PDZD2, DOCK7, SAMD4B, UGP2, CSAD, CTRC, CALU, AP2A2, SCN1A, BRD8, GABRG2, DOCK3, FSTL4, ZNF24,
EIF2S2, RIN2, CALCOCO1, UVRAG, CARHSP1, TLN1, RCOR3, ADPRHL1, NCOA1, ENSG00000256206, ENSG00000285238, SLAIN1, KDM4B, SLC30A7, STAB1, ZNF267, ZMPSTE24, SEC14L1, NR1D2, MICU3, PCDH7, EPHA4, CIT, PRXL2A, ENSG00000256646,
DCP2, ERC2, ADGRL3, GIT2, DPH1, PLXNB1, TGFBRAP1, CDO1, ABCB1, ZER1, SPTAN1, MPPED1, GSPT2, USP35, DLG2, NOTCH2, MRPS18A, ATG3, TAOK1, VPS36, RANGAP1, RIC8B, MTMR9, CPD, CLSTN2,
TAP2, TRMT112, NEK4, MCU, DDX46, THBS1, EIF4A1, SCPEP1, SDHA, P4HB, TARS1, HSPA12A, CADPS, VPS25, HNRNPR, GTF3C2, BMI1, ATP1B3, FUCA2, WDR3, ZXDC, EDC4, GOLGA5, HSPE1, SF3B1,
UBE4A, MTMR4, SH3BGRL2, CERT1, ELP2, FNDC3B, DCAF4L1, ARNT2, ENSG00000203546, FNBP1, PDGFRA, CNDP2, TANGO2, DARS1, SREK1, LLGL1, ANKHD1-EIF4EBP3, VPS26B, CCT2, SEC13, SUN2, CLASP1, GTF3C1, HMCES, ADCY2,
MCM3, PPP2R5D, RPA2, RAB11FIP2, STXBP1, LRRFIP2, CERS6, HMGCS1, SDAD1, TRHDE, DIS3, BAHD1, NETO2, SPART, PRR14L, OPRK1, ZNF791, PRDM10, PIP4K2A, RIMS3, CHUK, IPO7, PYGL, OSGEPL1, TSPOAP1,
USP36, MATCAP2, GIGYF1, NDUFA12, KDR, TCERG1, CCAR1, KAT2B, LARP4B, XBP1, SMC6, STRN, BTBD3, DLG4, MAN1A1, CPSF3, TJAP1, AP2A1, UBN2, PPP1R18, DLST, DOCK4, ADCYAP1R1, TIPRL, PLA2G15,
MAP1S, PHLDB2, VPS13B, FEM1A, SMARCA4, SYN1, UBA1, FBXO22, TEAD1, TM9SF4, PPP4R2, MAPKBP1, IPO5, CDK12, SHC1, GRPEL2, NDUFB4, SEL1L, UBE2O, PSMC2, DCHS1, KIF1A, AHCYL2, BRF1, ENSG00000273217,
RAPGEF2, CACNB1, PELI1, ADAM23, PCDH8, EXT1, GBA2, KDM1A, FUS, AP2M1, APLP2, ENOPH1, PGRMC1, XPOT, SPTLC2, HECTD1, WAPL, ALS2, C1QBP, CASZ1, ZDBF2, SZT2, PFDN5, TACC2, ZMYM3,
KIF21A, ADAM9, DCTN2, ABCB8, B4GALNT1, RRP12, LRIG3, FIP1L1, TP53BP1, FCHSD2, MED1, FOXP1, WDR26, HIBADH, CYP26A1, FARSA, GNG10, PDE1B, PIANP, SLC35F2, TAOK2, NCOA4, KTN1, SGIP1, TAMALIN,
ERGIC3, NFIB, BIVM, TTC3, ENSG00000259132, GAPDH, USP6NL, HNRNPH2, PLEKHG5, ANKRD12, XRN2, SAMSN1, DDX3Y, MAMDC2, PSEN1, DDX42, KMT5B, SETD2, TRIP12, UBE2V2, BAZ1B, PCMT1, SPAG9, PIK3R1, UBE2QL1,
PTPN14, DLG1, SLC26A11, ENSG00000286001, MYT1L, ITSN1, FERMT2, MKLN1, ILRUN, MAPT, ENSG00000287694, LDLRAD4, ITM2C, AFF2, CCT7, CCSER1, GLG1, GARS1, C3orf70, COG1, KBTBD11-OT1, SAMHD1, ACO2, NEK10, KCNJ6,
FABP7, MPLKIP, DGCR6, UTP3, NSMF, RNF112, MSH6, SFXN1, JAM3, CLCN6, TBL3, ITGA7, LRRC42, GTF2H1, ZMYND19, MRPL45, MGMT, LIMK1, C7orf25, ENSG00000282278, QSER1, ZNF704, FKBP5, BCL2L2-PABPN1, ABCB9,
THAP11, ANKRD11, CEP170, LAMA5, DROSHA, GSPT1, CNOT6L, CDH2, OTOGL, CCDC71L, TSLIG2, FSCN1, SGSM2, PDLIM1, RIOK2, DMXL2, USP5, SYT6, GMPR, NUCB2, SYT1, ARHGAP44, LANCL1, ATP9A, ENSG00000250264,
ATP5PO, ABCE1, FTL, NFYC, TXNDC12, PSMB6, MYLK, IER5, KBTBD7, CTNNB1, WWP1, NRXN3, KMT2C, CSRNP2, PALS2, PUM2, KLC1, PHF3, LARS1, SOBP, VAPB, VEZF1, SGSM1, PHYHD1, SIPA1L3,
MEAF6, SAE1, ALG8, EXTL1, FLNB, HARS2, CTNND1, TNKS2, TNKS, ANKMY2, MYO1D, HDAC8, MYH10, ADAM22, MATR3, PIM2, TMEM131, UBR5, PPAN, PCLO, AARS1, U2SURP, JADE1, PPP6R3, MTR,
PPFIBP1, TMEM164, RAPGEFL1, RSL1D1, GUCY1A1, SENP6, ACTN2, QRICH1, MED13L, FBXO11, CREG2, ACOX1, PSMC4, CCN2, TMEM38A, PLXNB3, KLF11, KLHL24, UBE2H, UFM1, BRINP2
